Organism: Mus musculus (genes given as human orthologs)
Source: Harmonizome dataset MPO Gene-Phenotype Associations
Set type: phenotype
Association: gene-phenotype associations from phenotyping studies of knockout mice
Measurement: association by various assays depending on phenotype

Genes (7):
- GBX2 (gastrulation brain homeobox 2)
- GATA3 (GATA binding protein 3)
- HOXA1 (homeobox A1)
- LMX1A (LIM homeobox transcription factor 1 alpha)
- EYA1 (EYA transcriptional coactivator and phosphatase 1)
- PAX2 (paired box 2)
- SHH (sonic hedgehog signaling molecule)

Gene list: absent vestibular saccule
absence of the smaller of the two sacs in the vestibule (Mammalian Phenotype Ontology, MP_0004315)
Link: http://www.informatics.jax.org/searches/Phat.cgi?id=MP:0004315
